GO term: amino-acid betaine catabolic process
Species: Sus scrofa
Database: Gene Ontology annotations
Description: The chemical reactions and pathways resulting in the breakdown of any betaine, the N-trimethyl derivative of an amino acid.
Identifier: GO:0006579
Synonyms: betaine breakdown; betaine catabolic process; betaine catabolism; betaine degradation
Parent terms: is a amino-acid betaine metabolic process; is a modified amino acid catabolic process
Aspect: biological process
Evidence codes: IEA electronic annotation

Genes annotated directly (1):
- BHMT (betaine--homocysteine S-methyltransferase): involved in, IEA
